PMC5444746-oncotarget-08-30328-s002.xlsx-SI01 ChIPSeq H3K9me AR-Gene Symbol AR
Homo sapiens, Enrichr library Rummagene transcription factors

Study: PMC5444746
Set type: gene sets mined from supplementary tables of open-access papers
Resource: https://rummagene.com/

Genes (1463):
AACS, ABAT, ABCA1, ABCB10, ABCC1, ABHD12, ABHD6, ABRACL, ACACB, ACHE, ACKR3, ACKR4, ACO1, ACSL3, ACSL6, ACTA1, ACTBL2, ACTR3B, ADAM12, ADAM15, ADAM18, ADAMTS18, ADAMTS20, ADAMTSL1, ADAR,
ADCYAP1R1, ADD2, ADGRL2, ADH7, ADORA3, ADPGK, ADPRH, ADRA2A, ADRB1, ADRB2, ADTRP, AFF3, AGK, AGO2, AGO3, AGTR1, AGTRAP, AHR, AJAP1, AK8, AKAIN1, AKAP12, AKAP13, AKAP7, AKAP8,
AKR1B1, ALCAM, ALG10, ALG10B, ALKAL1, ALPK1, ALX4, AMN, ANAPC4, ANAPC5, ANGPT1, ANGPTL1, ANKH, ANKRD11, ANKRD35, ANKS1B, ANLN, ANO2, AP1B1, AP3B1, AP5M1, AP5Z1, APOBEC1, ARAP2, ARB2A,
ARF1, ARFGEF2, ARHGAP26, ARHGAP31, ARHGEF2, ARHGEF28, ARL1, ARL4A, ARMH3, ARRDC2, ASAP1, ASCL1, ASTN2, ATF3, ATF6, ATG101, ATL2, ATP12A, ATP1A2, ATP2B4, ATP5F1E, ATP5F1EP2, ATP6V1H, ATP8B2, ATP8B4,
ATXN1, AUP1, AUTS2, AVPR1B, AZIN1, B3GALT2, B4GALNT2, B4GALNT3, BAIAP2L1, BANK1, BBOX1, BBS10, BBS9, BCAR3, BCAS1, BCAS3, BCL11B, BCL2L10, BCL7B, BET1, BGLAP, BLM, BLTP3B, BLVRA, BMAL2,
BMP4, BMPER, BPGM, BRINP2, BRINP3, BTBD9, C1S, C2CD4B, CA10, CA14, CACNA1D, CACNA1E, CADPS, CALHM6, CAMK2D, CAPN2, CAPN7, CAPN8, CASP12, CBS, CCDC112, CCDC149, CCDC185, CCDC190, CCDC28B,
CCDC38, CCDC88A, CCDC92, CCN6, CCND2, CCNG2, CCSER1, CCT6B, CD160, CD1D, CD244, CD2AP, CD34, CD46, CD47, CD5L, CD86, CD96, CDC14B, CDC14C, CDC42BPA, CDC42EP3, CDCA7L, CDH17, CDH19,
CDH7, CDH8, CDH9, CDK14, CDKAL1, CDKL4, CDV3, CEBPD, CELA1, CELF1, CEMIP2, CENPC, CENPF, CEP112, CEP164, CEP350, CEP57, CEP78, CFAP418, CFAP45, CHAC2, CHD4, CHD6, CHFR, CHMP4B,
CHMP4BP1, CHODL, CHRM1, CHST11, CHST15, CHST2, CHST9, CHTF8, CLDN14, CLEC12A, CLEC16A, CLEC18A, CLEC18B, CLEC18C, CLEC3A, CLIP4, CLMN, CLN8, CLSTN2, CLSTN3, CMKLR1, CMTM7, CNBD1, CNGA3, CNIH3,
CNNM2, CNOT11, CNOT4, CNR2, CNTNAP4, COA8, COBL, COL14A1, COL22A1, COL5A1, COL8A1, COLGALT2, CORO1A, CORO2A, COTL1, COXFA4, CP, CPEB3, CPNE3, CPVL, CR1, CR1L, CRACD, CRB1, CRBN,
CREB5, CRNN, CRPPA, CRY1, CSGALNACT1, CSMD1, CSMD2, CSMD3, CSRNP3, CSRP2, CTAGE1, CTAGE15, CTAGE4, CTAGE6, CTAGE8, CTAGE9, CTC1, CTDSPL, CTH, CTNNA2, CTNNAL1, CTNNB1, CTNNBIP1, CTNND2, CTSO,
CTSZ, CUL1, CUX1, CYCS, CYP26A1, CYP2F1, CYP2F2P, CYP3A43, CYP3A5, CYP7A1, DAAM2, DAPK1, DCAF4, DCAF4L1, DCAF4L2, DCC, DCLK3, DCP1B, DCSTAMP, DCTD, DCTN6, DDC, DDR1, DDX55, DENND1B,
DENND2B, DENND3, DEPDC1, DERA, DERL1, DERPC, DGKG, DGKI, DGKZ, DHX36, DIABLO, DIO2, DIP2B, DIPK1A, DLC1, DLD, DLG2, DMP1, DMRT2, DMRTA1, DNAH14, DNAJA1, DNAJB6, DNAJC15, DNAJC5B,
DNASE2B, DOCK5, DOP1B, DPP6, DPT, DSTYK, DTNBP1, DUSP10, DUSP23, DUSP26, DUSP5, DUT, DYNLL2, DYNLT5, E2F3, E2F7, EBAG9, EBF1, EBF2, EBPL, ECM2, EDARADD, EDEM3, EDIL3, EDNRA,
EEA1, EEF2K, EFHB, EFR3A, EGR3, EIF4EBP1, EIF5, ELAC2, ELF3, ELF5, ELK3, ELMO1, ELOC, ELOVL7, EMC2, EMCN, EML1, EMX2, ENAH, ENAM, ENDOV, ENPP6, ENTPD4, EPB41L3, EPDR1,
EPHA3, EPHA4, EPHA5, EPHB1, EPHB3, EPHX1, EPM2AIP1, ERBB3, ERP27, ESRRG, ETAA1, ETNK1, ETV3, ETV3L, ETV5, EVI5, EXOC2, EXOC8, EXTL3, F11R, F5, FAM110B, FAM135B, FAM163A, FAM171A1,
FAM174B, FAM178B, FAM180A, FAM181A, FAM20B, FAM53B, FAM81A, FANK1, FASLG, FASTKD4, FBN2, FBXL13, FBXL14, FBXO28, FBXO33, FCER1G, FCRL3, FCRL5, FDPS, FECH, FER1L6, FETUB, FEZ1, FGF12, FGF7,
FHDC1, FHL2, FHOD3, FICD, FIG4, FLNB, FMNL3, FMOD, FNDC9, FOXB1, FOXC1, FOXG1, FOXJ2, FOXK1, FOXO3, FOXP1, FOXP2, FRAS1, FRG1, FRMD4A, FRMD4B, FRS2, FSCN1, FSTL4, FSTL5,
FYTTD1, FZD10, FZD7, GABRB3, GABRG3, GALNT14, GALNT18, GALP, GARIN4, GAS2L2, GATAD2B, GATB, GCC1, GCLC, GCNT1, GDAP2, GDF5, GDF6, GFRA1, GFRA2, GFRA4, GGT1, GGT2P, GGT3P, GGTLC1,
GGTLC2, GGTLC3, GHITM, GIMAP5, GIMAP8, GJA5, GJB5, GLDN, GLI3, GLMN, GLTP, GNA12, GNA14, GNAQ, GNG4, GNPDA1, GOLGA4, GOLGB1, GOLT1A, GON4L, GPR176, GPR26, GPR52, GPR63, GPRC5A,
GPRIN2, GPX3, GRAMD1C, GRB10, GRHL2, GRID2, GRIP1, GRIPAP1, GRM3, GSDMC, GSG1, GSTA1, GSTA2, GSTA3, GSTA5, GTF3C4, GUCA2B, GZMB, GZMH, H1-8, H2AC4, H2AC8, HACD2, HADH, HAPLN2,
HAS3, HCN1, HDAC9, HDGFL1, HELT, HGD, HHIP, HHIPL1, HHIPL2, HIP1, HK1, HLF, HMCN1, HMGCS2, HNF4G, HNRNPD, HOOK3, HOPX, HORMAD2, HS6ST3, HSD17B3, HSF1, HSPB1, HTR1B, HTR1D,
HTR1F, HTRA4, HYDIN, ICA1, ID4, IER5, IFFO2, IGF1, IGFBP3, IGFBP7, IGFN1, IGSF11, IGSF8, IL10, IL12B, IL17F, IL20, IL6, IMPA1, INPP4B, INSC, INSYN2A, INTS10, INTS8, INTS9,
IQANK1, IQCJ, IQGAP3, IRAG1, IRF2BPL, IRS1, IRS2, IRX3, ISX, ITGA2, ITGA4, IZUMO2, JAG1, JARID2, JDP2, JPH1, JPH4, KALRN, KANK1, KANSL1, KATNAL1, KAZN, KCNA5, KCNA6, KCNAB1,
KCNB1, KCNH1, KCNJ9, KCNK2, KCNK9, KCNMA1, KCNN3, KCNQ3, KCNS3, KCTD7, KHDRBS3, KIAA0040, KIAA0319, KIAA0586, KIAA1549, KIAA1614, KICS2, KIF14, KIF1B, KIF21B, KIF24, KIF26B, KIF3A, KIZ, KLC2,
KLF4, KLHL36, KLK5, KLRB1, KMT2C, KNG1, KPNA3, KRT18, KRT19, KRT73, KSR2, KY, L1TD1, L2HGDH, LALBA, LAMC1, LAMP3, LAMTOR2, LARGE1, LARP6, LBR, LCE3A, LCE3B, LCE3C, LCE3D,
LCE3E, LCORL, LDAH, LDHB, LEAP2, LEMD1, LETM2, LGALS8, LHFPL4, LHX9, LIG4, LIMD2, LINGO4, LMNA, LMNTD1, LMOD1, LMTK2, LMX1A, LPGAT1, LPP, LRBA, LRCH1, LRGUK, LRIG1, LRIG3,
LRMDA, LRRC20, LRRC49, LRRC52, LRRC7, LRRFIP1, LRRK1, LRRN2, LRRTM3, LRTM3, LSM5, LTA4H, LTF, LVRN, LY86, LYPLAL1, LYSMD1, LYSMD2, LYST, MAD1L1, MAF, MAFA, MAFB, MALT1, MANEA,
MANF, MAP10, MAP2K6, MAP3K12, MAP3K7, MAPK10, MAPK13, MARK1, MARS2, MAST2, MAST4, MATN2, MATR3, MBOAT2, MCM2, MDFIC, MDM4, ME1, MED13L, MEDAG, MEF2D, MEI1, MEPCE, METAP2, METTL17,
METTL4, MEX3C, MFHAS1, MGAT5B, MGLL, MIA2, MINDY1, MINDY3, MINDY4, MIXL1, MKLN1, MLIP, MMAB, MMP16, MMP19, MMP24, MNDA, MOBP, MON2, MORC3, MORN3, MPC2, MPDZ, MPZL1, MR1,
MRFAP1, MRFAP1L1, MRO, MRPL19, MSI1, MSL3, MSR1, MSRB3, MTARC1, MTERF1, MTHFS, MTMR9, MTNR1B, MTSS1, MTUS2, MUC20, MUC6, MYBPH, MYH15, MYLIP, MYLK, MYLK2, MYLK4, MYO1C, MYO6,
MYSM1, MYT1L, N4BP1, NACA, NACAD, NALF1, NAMPT, NAT1, NAT2, NAV3, NCALD, NCF2, NCOA2, NCOA6, NDRG1, NDUFA9, NDUFB9, NDUFV2, NECAB1, NECTIN3, NECTIN4, NEDD1, NEDD4L, NEFL, NEFM,
NEIL2, NEK10, NEK7, NELFCD, NEMP2, NENF, NETO1, NFKBIZ, NHLH1, NID1, NINJ2, NKAIN3, NKX2-6, NKX3-1, NLGN1, NME6, NME8, NMNAT3, NOCT, NOD1, NOL11, NOL4L, NOS1, NPFFR1, NPHS2,
NPL, NPR3, NPSR1, NPTX2, NPY, NPY2R, NQO1, NR3C2, NR5A2, NRG1, NRSN1, NRXN2, NRXN3, NSD2, NSD3, NSMAF, NT5DC3, NTF3, NTRK2, NTS, NUAK1, NUAK2, NUCB2, NUDCD3, NUDT7,
NUP35, NXPH1, OAS2, OBI1, OCLN, OGDH, OLFM2, OLFML2B, OLIG2, OPRM1, OR10AD1, OR10H3, OR10H4, OR10J1, OR10J5, OR2AP1, OR2T12, OR2T33, OR2T8, OR4B1, OR52A5, OR52B4, OR5K1, OR5K2, ORC5,
OSBPL10, OSBPL3, OTOL1, OTUD7B, OXR1, P2RY14, PABPC1, PABPC3, PACC1, PACRG, PACSIN2, PAG1, PAPLN, PAPPA2, PARP1, PARP11, PAX4, PBX1, PCP4, PCTP, PDCL3, PDE1C, PDE2A, PDE4D, PDE4DIP,
PDE6B, PDGFRL, PDILT, PDLIM3, PDP1, PDYN, PDZK1, PDZK1P1, PDZRN3, PDZRN4, PEBP1, PELI2, PEX14, PEX2, PEX3, PFKFB2, PFKP, PGAM5, PGBD5, PHACTR1, PHETA1, PHF14, PHF21A, PHGDH, PIGG,
PIK3C2B, PIK3CG, PIM1, PIP, PIP4K2C, PIP4P2, PIPOX, PKHD1L1, PKIA, PKM, PKN2, PKP1, PLA2G2C, PLA2G4A, PLCH1, PLCZ1, PLD5, PLEKHA2, PLEKHA6, PLEKHA8, PLEKHA8P1, PLEKHG4, PLPP3, PLXNA2, PLXNA4,
PMEL, PNPLA1, POFUT3, POGK, POLL, POLM, POLN, POM121L12, POMGNT2, POPDC2, POU2F1, POU5F2, PPARG, PPARGC1A, PPFIA4, PPIB, PPIC, PPIL2, PPM1H, PPP1R12A, PPP1R12B, PPP1R3A, PPP1R3B, PPP2R2A, PPP2R5A,
PPTC7, PRDM1, PRDM2, PRDX6, PRELP, PREX1, PREX2, PRG4, PRIM2, PRKAB1, PRKAG2, PRKAR1A, PRL, PRMT8, PRPF3, PRPS1L1, PRRT3, PRRX1, PRSS1, PRSS2, PRSS3, PRSS3P2, PRSS54, PRSS55, PSD3,
PSEN2, PSKH1, PTGER4, PTGS2, PTH1R, PTH2R, PTHLH, PTK2B, PTPRA, PTPRB, PTPRC, PTPRD, PTPRE, PTPRG, PTPRO, PTPRR, PTPRT, PTPRU, PUF60, PURG, PUS1, PVRIG, PXYLP1, PYCR2, PYHIN1,
QKI, QSOX1, QTGAL, RAB11FIP2, RAB3GAP2, RAB43, RAB4A, RABEP1, RABGAP1L, RAD54L2, RAG2, RAMP3, RANBP2, RANBP3L, RANGRF, RAPGEF2, RAPGEF3, RAPGEF5, RAPGEF6, RASSF5, RBIS, RBM18, RBM19, RBM26, RBM5,
RCSD1, REG3G, RELN, REPS1, RERE, RESP18, RETREG1, REV1, RFLNA, RFTN1, RFWD3, RFX4, RFX8, RFXAP, RGCC, RGMB, RGS18, RGS2, RGS20, RGS5, RGS7, RHBDL3, RHBG, RHOU, RIGI,
RIMBP2, RIPK1, RIPK2, RIPOR2, RIT1, RNF150, RNF152, RNF20, RNF217, RNF220, RNF24, ROBO1, ROBO2, RPA1, RPAP3, RPGRIP1L, RPH3A, RPL32, RPRD2, RPS6KC1, RPUSD3, RREB1, RTKN2, RTN1, RTN4,
RTP4, RXFP2, RXRG, RYBP, RYR2, S100A6, SACK1A, SACK1F, SAMD3, SAMD5, SAP30BP, SARDH, SASH1, SAV1, SCAND1, SCARA3, SCARB1, SCCPDH, SCIN, SCN10A, SCN4A, SCNM1, SCUBE1, SDE2, SDHAF2,
SDHAF4, SDK1, SEC13, SEC16B, SEC22A, SEC22C, SEC61B, SELENBP1, SELP, SEMA3C, SEMA3D, SEMA4F, SEMA6D, SENP6, SENP7, SEPTIN7, SETBP1, SETD5, SEZ6L, SFRP1, SFSWAP, SGCZ, SGO1, SGPP2, SH2D1B,
SH2D2A, SH2D4B, SH3BGR, SH3BP5L, SH3GLB1, SH3PXD2A, SH3PXD2B, SH3RF2, SH3YL1, SHC1, SHH, SHOC1, SHOX2, SHPRH, SHROOM4, SIK2, SIM1, SINHCAF, SIPA1L2, SKA1, SLC13A1, SLC16A7, SLC17A4, SLC18A1, SLC22A1,
SLC22A13, SLC22A6, SLC25A26, SLC25A37, SLC25A44, SLC25A47, SLC26A4, SLC27A3, SLC30A10, SLC35F3, SLC37A3, SLC38A4, SLC45A1, SLC45A3, SLC45A4, SLC4A8, SLC50A1, SLC60A1, SLC6A15, SLC9A2, SLC9A8, SLFN11, SLFN13, SLIT2, SMAD3,
SMAP2, SMARCA2, SMARCAL1, SMARCD1, SMIM24, SMTN, SMYD2, SMYD3, SNAP23, SND1, SNTB1, SNTG1, SNX4, SOCS2, SORL1, SOWAHC, SOX13, SOX17, SOX5, SP7, SPACA7, SPAM1, SPATA16, SPATA6, SPDL1,
SPIRE1, SPOCK1, SPOCK3, SPRED2, SPRY3, SPTBN5, SPX, SQOR, SRD5A3, SRGAP1, SRP9, SRPK1, SRPRB, SRRM4, SSH2, SSPN, ST18, ST3GAL1, ST3GAL5, STAP1, STAT4, STEAP4, STK38L, STMP1, STRIP2,
STUM, STXBP6, SUGCT, SULT2B1, SUN1, SUN5, SUSD4, SV2C, SYBU, SYCE1L, SYNDIG1, SYNPO2, SYT1, SYT14, SYT2, SYT6, TAC1, TACR2, TAF1A, TAFA2, TARBP1, TAS2R39, TAS2R41, TASP1, TBC1D21,
TBC1D22A, TBL1XR1, TBX3, TBX5, TBXAS1, TCHP, TCIM, TEAD3, TECRL, TEDDM1, TEX14, TEX15, TEX26, TEX35, TFB1M, TFRC, TGFBR3, THBS1, THEM5, THRAP3, TLE4, TLR5, TLX3, TMC1, TMCC3,
TMEM106B, TMEM106C, TMEM117, TMEM131L, TMEM132B, TMEM176B, TMEM178B, TMEM200C, TMEM39A, TMEM45B, TMEM74, TMEM92, TMTC1, TNFSF11, TNFSF4, TNKS, TNN, TNR, TNS3, TOB1, TOM1L1, TOP1, TOP2B, TOR1AIP2, TOX,
TP63, TPK1, TPM3, TRA2B, TRAF1, TRAF4, TRAK1, TRAPPC9, TRERF1, TRIM24, TRIM42, TRIM46, TRIM55, TRIM67, TRPM3, TSEN15, TSPAN5, TSPAN8, TSPAN9, TSPYL5, TSSK1A, TSSK1B, TTC17, TTC29, TTC7B,
TUBA1C, TUNAR, TWIST1, TXNDC11, TXNIP, TYW2, UACA, UBAP2, UBAP2L, UBE2E1, UBE2H, UBE2N, UBE2NL, UBE2Q1, UBE2R2, UBE3C, UBE3D, UBR4, UFSP1, UGP2, UHMK1, ULK4, UNCX, UPF3A, UPP1,
UQCC1, URB2, USH2A, UTP25, UTRN, VAC14, VAPA, VASH2, VAT1L, VAV3, VGF, VGLL3, VGLL4, VPS37D, VWA8, VWDE, VWF, WBP2NL, WDFY1, WDFY2, WDR26, WDR72, WEE2, WIPF3, WNT10B,
WNT3A, WNT4, WSB1, WSCD2, WWC1, WWOX, WWP2, XCL1, XCL2, XIRP1, XKR9, XPNPEP1, XPO1, XPO4, XPR1, XRCC2, XRCC5, YAE1, YAF2, YWHAB, YY1AP1, ZBED6, ZBTB10, ZBTB20, ZC2HC1B,
ZC3H15, ZC3HAV1L, ZCCHC17, ZDHHC17, ZDHHC2, ZFAT, ZFHX3, ZFHX4, ZFP36L1, ZFYVE21, ZHX2, ZMIZ2, ZNF268, ZNF281, ZNF326, ZNF35, ZNF385A, ZNF423, ZNF484, ZNF496, ZNF518B, ZNF557, ZNF558, ZNF618, ZNF623,
ZNF648, ZNF670, ZNF703, ZNF704, ZNF777, ZNF787, ZNF880, ZNRF2, ZP1, ZPLD1, ZRANB1, ZSCAN18, ZXDC
